Organism: Candida albicans SC5314
Source: Gene Ontology annotations
Aspect: molecular function
Evidence codes: IDA direct assay

Genes annotated directly (1):
- CNT (Cntp): enables, IDA PMID:12794928; IDA PMID:15543539

GO term: nucleoside transmembrane transporter activity, against a concentration gradient
Enables the transfer of a nucleoside, from one side of a membrane to the other, up a concentration gradient.
Identifier: GO:0010174
Synonyms: concentrative nucleoside transporter activity
Parent terms: is a nucleoside transmembrane transporter activity; is a secondary active transmembrane transporter activity
